Disease: autosomal recessive congenital ichthyosis 10
Species: Mus musculus
Database: Alliance of Genome Resources disease annotations
Description: An autosomal recessive congenital ichthyosis characterized by generalized ichthyosis, moderade erythroderma, palmoplantar keratoderma and hypergranulosis that has material basis in homozygous mutation in the PNPLA1 gene on chromosome 6p21.
Identifier: DOID:0060719
Synonyms: ARCI10; Ichthyosis, PNPLA1-related; PNPLA1-RELATED CONDITION
Parent terms: is a autosomal recessive congenital ichthyosis
Evidence codes: IEA electronic annotation; TAS traceable author statement

Associated genes (1):
- Pnpla1 (patatin-like phospholipase domain containing 1): implicated via orthology, IEA based on PNPLA1 (Hsa) | implicated, TAS (Pnpla1<tm1a(KOMP)Wtsi>) PMID:28369476
